# endoplasmic reticulum-autophagosome adaptor activity

Organism: Arabidopsis thaliana
Source: Gene Ontology annotations
Aspect: molecular function
Evidence codes: IGI genetic interaction

The binding activity of a molecule that brings together an ER membrane and an autophagosome membrane during reticulophagy.

Genes annotated directly (1):
- BI1 (BAX inhibitor 1): enables, IGI with GRL PMID:39111320

Identifier: GO:0140506
Synonyms: autophagosome-endoplasmic reticulum anchor; autophagosome-ER anchor; ER- autophagosome anchor
Parent terms: is a autophagosome-membrane adaptor activity; is a endoplasmic reticulum-organelle membrane tether activity
